Organism: Mus musculus
Source: miEAA, GO Annotations indirect mature

microRNAs (27):
- mmu-miR-384-3p
- mmu-miR-15a-5p
- mmu-miR-301b-3p
- mmu-miR-499-3p
- mmu-miR-3470a
- mmu-miR-1a-3p
- mmu-miR-664-3p
- mmu-miR-717
- mmu-miR-24-3p
- mmu-miR-452-3p
- mmu-miR-344d-3p
- mmu-miR-421-3p
- mmu-miR-212-3p
- mmu-miR-149-5p
- mmu-miR-181d-5p
- mmu-miR-181b-5p
- mmu-miR-181a-5p
- mmu-miR-30e-5p
- mmu-miR-344e-3p
- mmu-miR-3569-3p
- mmu-miR-19b-3p
- mmu-miR-181c-5p
- mmu-miR-132-3p
- mmu-miR-505-3p
- mmu-let-7b-5p
- mmu-miR-410-3p
- mmu-miR-683

microRNA set: organelle localization by membrane tethering (GO:0140056)
